WAY-321366
Homo sapiens, Probes & Drugs

Targets (7):
- ALDH1A1 (aldehyde dehydrogenase 1 family member A1): biochemical pActivity 4.4
- HPGD (15-hydroxyprostaglandin dehydrogenase): biochemical pActivity 4.5
- HSD17B10 (hydroxysteroid 17-beta dehydrogenase 10): biochemical pActivity 4.5
- KDM4E (lysine demethylase 4E): biochemical pActivity 4.6
- LMNA (lamin A/C): biochemical pActivity 4.8
- MAPT (microtubule associated protein tau): biochemical pActivity 4.8
- RORC (RAR related orphan receptor C): biochemical pActivity 4.58
